# fibrillary

Organism: Homo sapiens
Source: Harmonizome dataset GeneRIF Biological Term Annotations
Set type: biological term
Association: gene-biological term associations from literature-supported statements describing functions of genes
Measurement: association by literature curation

Genes (18):
- C3 (complement C3)
- GSN (gelsolin)
- MT1A (metallothionein 1A)
- MEN1 (menin 1)
- IL6ST (interleukin 6 cytokine family signal transducer)
- KCNJ10 (potassium inwardly rectifying channel subfamily J member 10)
- S100B (S100 calcium binding protein B)
- AQP4 (aquaporin 4)
- A1BG (alpha-1-B glycoprotein)
- GFAP (glial fibrillary acidic protein)
- VIM (vimentin)
- SOD1 (superoxide dismutase 1)
- CRYAB (crystallin alpha B)
- TARDBP (TAR DNA binding protein)
- ENO2 (enolase 2)
- MAPT (microtubule associated protein tau)
- GRK2 (G protein-coupled receptor kinase 2)
- AHSG (alpha 2-HS glycoprotein)
